# argininosuccinate lyase activity

Organism: Pseudomonas aeruginosa PAO1
Source: Gene Ontology annotations
Aspect: molecular function
Evidence codes: IBA biological aspect of ancestor; IEA electronic annotation

Catalysis of the reaction: N-(L-arginino)succinate = fumarate + L-arginine.

Genes annotated directly (1):
- argH (argininosuccinate lyase): enables, IEA; IBA

Identifier: GO:0004056
Parent terms: is a amidine-lyase activity
